# positive regulation of kidney development (GO:0090184)

Organism: Homo sapiens
Source: miEAA, GO Annotations indirect mature

microRNAs (40):
hsa-let-7i-5p, hsa-miR-206, hsa-miR-506-3p, hsa-miR-140-5p, hsa-miR-3194-3p, hsa-miR-1247-5p, hsa-miR-362-3p, hsa-miR-3910, hsa-miR-3714, hsa-miR-136-5p, hsa-miR-6792-3p, hsa-miR-495-3p, hsa-miR-335-5p, hsa-miR-101-3p, hsa-miR-6884-3p, hsa-miR-215-5p, hsa-miR-138-5p, hsa-miR-515-5p, hsa-miR-4793-5p, hsa-miR-615-3p, hsa-miR-1323, hsa-miR-199a-5p, hsa-miR-124-3p, hsa-miR-8485, hsa-miR-524-5p,
hsa-miR-338-5p, hsa-miR-4691-5p, hsa-miR-5691, hsa-miR-592, hsa-miR-548o-3p, hsa-miR-519e-5p, hsa-miR-30a-5p, hsa-miR-1-3p, hsa-miR-329-3p, hsa-let-7b-5p, hsa-miR-101-5p, hsa-miR-145-5p, hsa-miR-5196-3p, hsa-miR-105-5p, hsa-miR-6805-3p
